Gene list: PMC4149353-pone.0102909.s007.xlsx-Striatum PD DOWN-Unnamed 1
Species: Homo sapiens
Database: Enrichr library Rummagene signatures
Study: PMC4149353
Set type: gene sets mined from supplementary tables of open-access papers
Resource: https://rummagene.com/

Labelled down (59):
ATF2 CD81 CD9 CREB1 CSH1 CSH2 CSHL1 CTTN DCC EDN1 ESR1 FGB FGFR3 FN1 FOSB FOXF1 GH1 GH2 GLI1 GNA11 GNAI1 GNAI2 GNAI3 GNAO1 GNAQ
GNAZ HEY1 ITGA11 ITGAV ITGB1 ITGB3 ITGB4 ITGB5 JUN JUNB LINGO1 MAG MAP2 MMP13 MMP2 MMP7 MMP9 MRTFA MYLK NFE2 NKX2-5 OLIG2 OMG PAK1 PIK3CA
PLG PTPN1 SEMA5A SNAI1 SP1 SRC SRF TFAP2A TSC2
